# deoxyribonucleoside triphosphate metabolic process

Organism: Mus musculus
Source: Gene Ontology annotations
Aspect: biological process
Evidence codes: IMP mutant phenotype

The chemical reactions and pathways involving a deoxyribonucleoside triphosphate, a compound consisting of a nucleobase linked to a deoxyribose sugar esterified with triphosphate on the sugar.

Genes annotated directly (1):
- Rrm2b (ribonucleotide reductase M2 B (TP53 inducible)): acts upstream of or within, IMP PMID:12858174; IMP PMID:17486094

Further genes annotated to more specific terms (19):
Samhd1 Guk1 Tbpl1 Nudt16 Tyms Dctpp1 Nme3 Dguok Adk Ada Ak3 Nudt15 Itpa Cmpk2 Oga Pnp Dut Cdadc1 Dtymk

Identifier: GO:0009200
Synonyms: deoxyribonucleoside triphosphate metabolism
Parent terms: is a 2'-deoxyribonucleotide metabolic process
Child terms with annotated genes: deoxyribonucleoside triphosphate biosynthetic process (7); deoxyribonucleoside triphosphate catabolic process (7); dATP metabolic process (6); dCTP metabolic process (1); dGTP metabolic process (4); dTTP metabolic process (5); dUTP metabolic process (2)
